# MP_MUSCLE_WEAKNESS

Organism: Mus musculus
Source: MSigDB 2026.2.Mm, Mammalian Phenotype Ontology

loss of muscle strength

Members (102):
- Abhd12 (abhydrolase domain containing 12)
- Ache (acetylcholinesterase)
- Acta1 (actin alpha 1, skeletal muscle)
- Actmap (actin maturation protease)
- Afg3l2 (AFG3-like AAA ATPase 2)
- Agl (amylo-1,6-glucosidase, 4-alpha-glucanotransferase)
- Ar (androgen receptor)
- Arid1b (AT-rich interaction domain 1B)
- Asah1 (N-acylsphingosine amidohydrolase 1)
- Asnsd1 (asparagine synthetase domain containing 1)
- Aspa (aspartoacylase)
- Cacna1a (calcium channel, voltage-dependent, P/Q type, alpha 1A subunit)
- Cfl2 (cofilin 2, muscle)
- Clp1 (CLP1, cleavage and polyadenylation factor I subunit)
- Cnp (2',3'-cyclic nucleotide 3' phosphodiesterase)
- Cntf (ciliary neurotrophic factor)
- Cntnap1 (contactin associated protein-like 1)
- Col13a1 (collagen, type XIII, alpha 1)
- Col6a1 (collagen, type VI, alpha 1)
- Des (desmin)
- Dhtkd1 (dehydrogenase E1 and transketolase domain containing 1)
- Dmd (dystrophin, muscular dystrophy)
- Dmpk (dystrophia myotonica-protein kinase)
- Dnajb4 (DnaJ heat shock protein family (Hsp40) member B4)
- Dnajc11 (DnaJ heat shock protein family (Hsp40) member C11)
- Dnajc5 (DnaJ heat shock protein family (Hsp40) member C5)
- Dnm2 (dynamin 2)
- Dok7 (docking protein 7)
- Dst (dystonin)
- Dysf (dysferlin)
- Elp6 (elongator acetyltransferase complex subunit 6)
- Epm2a (epilepsy, progressive myoclonic epilepsy, type 2 gene alpha)
- Fbn2 (fibrillin 2)
- Fig4 (FIG4 phosphoinositide 5-phosphatase)
- Fkrp (fukutin related protein)
- Gaa (glucosidase, alpha, acid)
- Galc (galactosylceramidase)
- Gan (giant axonal neuropathy)
- Gars1 (glycyl-tRNA synthetase 1)
- Gas7 (growth arrest specific 7)
- Gmppa (GDP-mannose pyrophosphorylase A)
- Gnptab (N-acetylglucosamine-1-phosphate transferase, alpha and beta subunits)
- Hexb (hexosaminidase B)
- Hottip (Hoxa distal transcript antisense RNA)
- Htra2 (HtrA serine peptidase 2)
- Jsrp1 (junctional sarcoplasmic reticulum protein 1)
- Kif1b (kinesin family member 1B)
- Klhl40 (kelch-like 40)
- Lama2 (laminin, alpha 2)
- Ldb3 (LIM domain binding 3)
- Limch1 (LIM and calponin homology domains 1)
- Litchi (long non-coding RNA in Chat intron)
- Lmna (lamin A)
- Lmod3 (leiomodin 3 (fetal))
- Lncpint (long non-protein coding RNA, Trp53 induced transcript)
- Mcm2 (minichromosome maintenance complex component 2)
- Mdga2 (MAM domain containing glycosylphosphatidylinositol anchor 2)
- Mettl21c (methyltransferase 21C, AARS1 lysine)
- Mgrn1 (mahogunin, ring finger 1)
- Mocs2 (molybdenum cofactor synthesis 2)
- mt-Tk (tRNA lysine, mitochondrial)
- Mterf2 (mitochondrial transcription termination factor 2)
- Mtm1 (X-linked myotubular myopathy gene 1)
- Musk (muscle, skeletal, receptor tyrosine kinase)
- Mybpc2 (myosin binding protein C, fast-type)
- Myh1 (myosin, heavy polypeptide 1, skeletal muscle, adult)
- Myh4 (myosin, heavy polypeptide 4, skeletal muscle)
- Mymx (myomixer, myoblast fusion factor)
- Neb (nebulin)
- Nfatc3 (nuclear factor of activated T cells, cytoplasmic, calcineurin dependent 3)
- Npl (N-acetylneuraminate pyruvate lyase)
- Orai1 (ORAI calcium release-activated calcium modulator 1)
- Pax7 (paired box 7)
- Pdxp (pyridoxal (pyridoxine, vitamin B6) phosphatase)
- Pex5 (peroxisomal biogenesis factor 5)
- Plpp7 (phospholipid phosphatase 7 (inactive))
- Pmp22 (peripheral myelin protein 22)
- Ppard (peroxisome proliferator activator receptor delta)
- Prkab2 (protein kinase, AMP-activated, beta 2 non-catalytic subunit)
- Psap (prosaposin)
- Rapsn (receptor-associated protein of the synapse)
- Rsph9 (radial spoke head 9 homolog (Chlamydomonas))
- Ryr1 (ryanodine receptor 1, skeletal muscle)
- Sacs (sacsin)
- Scn4a (sodium channel, voltage-gated, type IV, alpha)
- Scn8a (sodium channel, voltage-gated, type VIII, alpha)
- Sco2 (SCO2 cytochrome c oxidase assembly protein)
- Selenos (selenoprotein S)
- Serac1 (serine active site containing 1)
- Sgcg (sarcoglycan, gamma (dystrophin-associated glycoprotein))
- Slc1a4 (solute carrier family 1 (glutamate/neutral amino acid transporter), member 4)
- Slc34a1 (solute carrier family 34 (sodium phosphate), member 1)
- Slc6a8 (solute carrier family 6 (neurotransmitter transporter, creatine), member 8)
- Sms (spermine synthase)
- Sod1 (superoxide dismutase 1, soluble)
- Stim1 (stromal interaction molecule 1)
- Tbce (tubulin-specific chaperone E)
- Usp14 (ubiquitin specific peptidase 14)
- Vcp (valosin containing protein)
- Vegfa (vascular endothelial growth factor A)
- Vps54 (VPS54 GARP complex subunit)
- Zmpste24 (zinc metallopeptidase, STE24)

Exact source: MP:0000747
